CCR4 (Homo sapiens): relations recorded in curated interaction databases

CCR4 interacts with ATP2A2 (IntAct/BioGRID) [PMID 28298427]; B3GAT3 (IntAct/BioGRID) [PMID 28298427]; BSG (IntAct/BioGRID) [PMID 28298427]; CACNA1H (IntAct/BioGRID) [PMID 28298427]; CCKBR (IntAct/BioGRID) [PMID 28298427]; CCL17 (IntAct/DIP/HPRD) [PMID 9169459, 9169480, 9430724, 10488147, 10498628, 28381538]; CCL22 (DIP/BioGRID/HPRD) [PMID 9430724]; CCL3 (BioGRID/HPRD) [PMID 8573157]; CCL5 (BioGRID/HPRD) [PMID 8573157, 12270118]; CDK10 (IntAct/BioGRID) [PMID 28298427]; CH25H (IntAct/BioGRID) [PMID 28298427]; CLASP2 (IntAct/BioGRID) [PMID 28298427]; CLPTM1 (IntAct/BioGRID) [PMID 28298427]; CNTNAP1 (IntAct/BioGRID) [PMID 28298427]; CXCL12 (DIP) [PMID 10556181, 11527993]; DHCR24 (IntAct/BioGRID) [PMID 28298427]; ERGIC3 (IntAct/BioGRID) [PMID 28298427]; FAM234A (IntAct/BioGRID) [PMID 28298427]; FXR2 (IntAct/BioGRID) [PMID 28298427]; GHITM (IntAct/BioGRID) [PMID 28298427]; GRK2 (BioGRID/HPRD) [PMID 10754297]; GRK3 (BioGRID/HPRD) [PMID 10754297]; NAT14 (IntAct/BioGRID) [PMID 28298427]; NDRG2 (IntAct/BioGRID) [PMID 28298427]; NSUN2 (IntAct/BioGRID) [PMID 28298427].
CCR4 interacts with PKM (IntAct/BioGRID) [PMID 28298427]; PRDX1 (IntAct/BioGRID) [PMID 28298427]; PTOV1 (IntAct/BioGRID) [PMID 28298427]; RTN1 (IntAct/BioGRID) [PMID 28298427]; RTN4 (IntAct/BioGRID) [PMID 28298427]; SLC12A5 (IntAct/BioGRID) [PMID 28298427]; SLC3A2 (IntAct/BioGRID) [PMID 28298427]; SLCO4A1 (IntAct/BioGRID) [PMID 28298427]; STIMATE (IntAct/BioGRID) [PMID 28298427]; SYNGR2 (IntAct/BioGRID) [PMID 28298427]; TMEM101 (IntAct/BioGRID) [PMID 28298427]; TMEM11 (IntAct/BioGRID) [PMID 28298427]; TRARG1 (BioGRID) [PMID 32296183]; ZNF335 (BioGRID) [PMID 18180299].